regulation of peptide hormone secretion
Macaca mulatta, Gene Ontology annotations

Any process that modulates the rate, frequency, or extent of the regulated release of a peptide hormone from secretory granules.

Identifier: GO:0090276
Parent terms: is a regulation of peptide secretion; is a regulation of hormone secretion
Regulates: regulates peptide hormone secretion
Child terms with annotated genes: regulation of corticotropin-releasing hormone secretion (2); regulation of insulin secretion (78); regulation of corticotropin secretion (4); regulation of growth hormone secretion (2); regulation of glucagon secretion (5); regulation of somatostatin secretion (2); positive regulation of peptide hormone secretion (49); negative regulation of peptide hormone secretion (15); regulation of thyroid-stimulating hormone secretion (1)
Aspect: biological process
Evidence codes: IEA electronic annotation

Genes annotated directly (2):
- LOC708732 (free fatty acid receptor 3): involved in, IEA
- FFAR2 (free fatty acid receptor 2): involved in, IEA

Further genes annotated to more specific terms (95):
- TNFSF11 (TNF superfamily member 11)
- NLGN2 (neuroligin 2)
- NNAT (neuronatin)
- IFNG (interferon gamma)
- ABCC8 (ATP binding cassette subfamily C member 8)
- TFR2 (transferrin receptor 2)
- SRRM3 (serine/arginine repetitive matrix 3)
- SLC8B1 (solute carrier family 8 member B1)
- SOX4 (SRY-box transcription factor 4)
- SIRT4 (sirtuin 4)
- ISL1 (ISL LIM homeobox 1)
- GCG (glucagon)
- NOS2 (nitric oxide synthase 2)
- RBP4 (retinol binding protein 4)
- CLOCK (clock circadian regulator)
- SSTR5 (somatostatin receptor 5)
- RFX6 (regulatory factor X6)
- RAPGEF4 (Rap guanine nucleotide exchange factor 4)
- LEP (leptin)
- IRS2 (insulin receptor substrate 2)
- KLF7 (KLF transcription factor 7)
- RFX3 (regulatory factor X3)
- GNAO1 (G protein subunit alpha o1)
- HFE (homeostatic iron regulator)
- ADCY5 (adenylate cyclase 5)
- PASK (PAS domain containing serine/threonine kinase)
- CHD7 (chromodomain helicase DNA binding protein 7)
- CRHR1 (corticotropin releasing hormone receptor 1)
- UCN (urocortin)
- CAPN10 (calpain 10)
- CCN3 (cellular communication network factor 3)
- SLC2A2 (solute carrier family 2 member 2)
- GLUD1 (glutamate dehydrogenase 1)
- HADH (hydroxyacyl-CoA dehydrogenase)
- CRH (corticotropin releasing hormone)
- PICK1 (protein interacting with PRKCA 1)
- HNF4A (hepatocyte nuclear factor 4 alpha)
- SLC9B2 (solute carrier family 9 member B2)
- PPP3CB (protein phosphatase 3 catalytic subunit beta)
- ADRA2A (adrenoceptor alpha 2A)
- NR1H4 (nuclear receptor subfamily 1 group H member 4)
- GCK (glucokinase)
- FAM3D (FAM3 metabolism regulating signaling molecule D)
- ALDOA (aldolase, fructose-bisphosphate A)
- PAX8 (paired box 8)
- LOC694289
- MLXIPL (MLX interacting protein like)
- TCF7L2 (transcription factor 7 like 2)
- KCNB1 (potassium voltage-gated channel subfamily B member 1)
- IRS1 (insulin receptor substrate 1)
- CHGA (chromogranin A)
- FGB (fibrinogen beta chain)
- TRPM5 (transient receptor potential cation channel subfamily M member 5)
- drb1
- NR1D1 (nuclear receptor subfamily 1 group D member 1)
- GPER1 (G protein-coupled estrogen receptor 1)
- STXBP4 (syntaxin binding protein 4)
- CRHBP (corticotropin releasing hormone binding protein)
- ABCA12 (ATP binding cassette subfamily A member 12)
- G6PC2 (glucose-6-phosphatase catalytic subunit 2)
- HTR2C (5-hydroxytryptamine receptor 2C)
- C2CD2L (C2CD2 like)
- TFAP2B (transcription factor AP-2 beta)
- BLK (BLK proto-oncogene, Src family tyrosine kinase)
- FGA (fibrinogen alpha chain)
- SRI (sorcin)
- GNAZ (G protein subunit alpha z)
- ALOX5 (arachidonate 5-lipoxygenase)
- REST (RE1 silencing transcription factor)
- CACNA2D1 (calcium voltage-gated channel auxiliary subunit alpha2delta 1)
- IL1B (interleukin 1 beta)
- SLC16A1 (solute carrier family 16 member 1)
- SCT (secretin)
- NEUROD1 (neuronal differentiation 1)
- TM7SF3 (transmembrane 7 superfamily member 3)
- CDK16 (cyclin dependent kinase 16)
- RPH3AL (rabphilin 3A like (without C2 domains))
- ADCY8 (adenylate cyclase 8)
- TNF (tumor necrosis factor)
- CCL5 (C-C motif chemokine ligand 5)
- AACS (acetoacetyl-CoA synthetase)
- FFAR1 (free fatty acid receptor 1)
- GHRL (ghrelin and obestatin prepropeptide)
- GIP (gastric inhibitory polypeptide)
- LRRC8A (leucine rich repeat containing 8 VRAC subunit A)
- MCU (mitochondrial calcium uniporter)
- PLA2G6 (phospholipase A2 group VI)
- SYT7 (synaptotagmin 7)
- BRSK2 (BR serine/threonine kinase 2)
- PDX1 (pancreatic and duodenal homeobox 1)
- LOC114676216 (uncharacterized LOC114676216)
- IL6 (interleukin 6)
- RAC1 (Rac family small GTPase 1)
- FGG (fibrinogen gamma chain)
- FFAR4 (free fatty acid receptor 4)
